# sodium:iodide symporter activity

Organism: Canis lupus familiaris
Source: Gene Ontology annotations
Aspect: molecular function
Evidence codes: IBA biological aspect of ancestor; IEA electronic annotation

Enables the transfer of a solute or solutes from one side of a membrane to the other according to the reaction: iodide(out) + Na+(out) = iodide(in) + Na+(in).

Genes annotated directly (1):
- SLC5A5 (solute carrier family 5 member 5): enables, IEA; IBA

Identifier: GO:0008507
Synonyms: sodium/iodide symporter activity
Parent terms: is a iodide transmembrane transporter activity; is a monoatomic anion:sodium symporter activity
